GO term: citrate transmembrane transporter activity
Species: Candida albicans SC5314
Database: Gene Ontology annotations
Description: Enables the transfer of citrate, 2-hydroxy-1,2,3-propanetricarboxylate, from one side of a membrane to the other.
Identifier: GO:0015137
Parent terms: is a tricarboxylic acid transmembrane transporter activity
Child terms with annotated genes: citrate secondary active transmembrane transporter activity (2)
Aspect: molecular function
Evidence codes: IMP mutant phenotype

Genes annotated directly (1):
- HGT17 (Hgt17p): enables, IMP PMID:40497710

Further genes annotated to more specific terms (2):
- CTP1 (Ctp1p)
- CAALFM_C107820WA (uncharacterized protein)
